Gene set: artery disease
Species: Homo sapiens
Database: Harmonizome dataset DISEASES Text-mining Gene-Disease Association Evidence Scores
Description: A vascular disease that is located_in an artery. (Human Disease Ontology, DOID_0050828)
Set type: disease
Association: gene-disease associations from automated text-mining of biomedical literature
Measurement: association by text-mining

Genes (3550):
ACE PLAT SERPINC1 CRP REN ALB F3 PLG F2 NOS3 F5 APOE SERPINE1 MMP9 MTHFR VWF INS ITGA2B EDN1 SOD2 SELP IL6 APOB PROS1 KNG1
MMP2 NPPA PPBP ICAM1 APOA1 AGT VCAM1 THBD TNF CCL2 LPA TNNT2 PF4 F7 COG2 CAT GPX1 EDNRA AGTR1 GPX4 GPX5 IL1B SELE TFPI LDLR
TNNI3 PGF TGFB1 F8 TIMP1 SERPINF2 LEP ADM DECR1 MMP3 MPO CASP3 FN1 CST3 MMP1 GOT2 APOH PON1 AAAS SPP1 FGF2 MGAM CD79A PTGS2 HMOX1
VEGFA AKT1 PTGIR IGF1 HP LPL F2R NPPB AMH CD40LG SMUG1 POMC HPR PIK3C2A FABP3 GOT1 FLT1 MB NR3C2 PPARG HBA2 CD68 DNAH8 AVP MMD
NPR1 CETP HBA1 TLR4 SCARB1 CD36 FBXL20 PLA2G7 HSPA4 PAPPA PLA2G1B GUCY2C UTS2 ACE2 TBXAS1 TIMP2 RETN BAX CPB2 HMGCR ETV3 CD34 PCLAF PPP1R12A ITGA2
CXCL8 PLAU OLR1 ADRB1 CMA1 SERPIND1 SCARB2 PRRC2A IL10 KCNJ13 SAA1 ANXA5 JUN TIMP4 FOS PDE5A ITGAM DNTT S100B ITGB3 BCHE TNFRSF11B NPY APOA2 PTGIS
ABCA1 NOTCH4 PTH CBS AGER NOS2 NOTCH3 KDR LCAT PPARA IRX2-DT HIF1A TBXA2R MMP8 ATP1A1 GNB3 CD4 CYP11B2 ANGPT1 F10 PROM1 ACTA2 APLNR TF MMP12
EPHX2 CYBA APOC3 NOTCH1 NOX4 NPPC CP GJA1 CD63 SLC25A16 CCR2 ERAS MMP14 FGB DUOX1 CXCL12 HMGB1 ECE1 UBAP1 NAMPT ADAMTS13 ELANE FTH1 COX5A PDGFB
TAC1 LCN2 APOA5 ALOX5AP HSPD1 FTL CDH5 NGF C5AR1 DUOX2 ACHE SELL SOD3 BDNF F12 BGN TSPO MLX FBL LOX PTGS1 ARL6IP5 DLL1 PCSK9 LIPG
MME EDA F9 SRC IL1RN TLR2 GSR ESAM SEBOX SLC8A1 CCN2 ADCY2 GP6 STAT3 IL18 LDB3 POU2F3 SELENBP1 NF1 ESR1 PGRMC1 MGP SERPINA5 FABP4 PON2
TTR ALPL CX3CR1 DBH MYLK PCNA ALPP ALPG CAV1 MAP2 XRCC6 CD40 PTGDS IGFBP1 MIF GDF15 ELN GHRL SMAD3 IGLV2-14 MAPK3 CALCA SLC12A3 PLA2G10 PTGES
DDAH1 GJA4 TXN SULT2A1 AOC2 FBLL1 TIMP3 CRH MPIG6B CALM1 SMTN GAPDH LEPR VASP ADAMTS2 TNFSF4 TH GGT1 ALOX5 HABP2 CTSS MRS2 MMP13 GOLPH3 CADM1
FGD1 NOX1 CALM3 CALM2 ADRB2 NAA50 BCL2L1 MYH11 LGALS13 ABCG5 ACSL1 FGF1 MPV17 IL1A MAPT TXNL4B DCN PDGFA LDHA MIXL1 GSTA1 HTRA2 SHBG PLTP PPIG
ADD1 IGLV2-8 VCAN AHSG AFG2A TNC CCR5 GLB1 SERPINA12 CX3CL1 PROCR PARP1 SELPLG ABCG1 DDAH2 CSH1 EGR1 MAPK8 MBP CD59 RAMP3 RAC1 PON3 RAC3 KLKB1
SCAI IL31RA NPR3 CSH2 CPN1 DPP4 ELP1 GCG CTF1 FBN1 GAP43 RCHY1 MYOCD PDE4D HSPA1A CTH MAPK14 TAGLN AOC3 CALCRL PLN IGFBP3 CLPS PER1 KL
SOAT1 HSD11B2 GSTA4 MBTPS1 THBS1 APOL1 BDKRB2 ENO2 HLA-DOB LATS2 SIRT1 SMAD2 ABCG8 SREBF2 PRCP SERPINB1 NFKBIA GSTA3 GSTA2 SULT4A1 MCAM GPANK1 ECE2 GRK2 RARRES2
PLA2G2A CYP2C9 CYP2C19 ASRGL1 ATP6AP2 CAST P2RY12 CABIN1 BCO1 LYZ NPS PLIN1 PIGA ANGPT2 ANG CAMK2G CARD17P CSN1S1 CREB1 CTSB TGFBR1 JAK2 ROCK2 GET4 LIPC
SST ERCC6L ESR2 APEH OR10T2 C3 KCNMA1 FABP2 ACTB OR10K1 AGTR2 FUT2 CYP4A11 ADORA1 CCDC27 NCR3 SORT1 MTTP CYP2J2 CHAT MYH9 RBP4 TGFBR2 TXNL1 PNMT
CASP9 UTS2R TNFRSF1A HLA-C NFE2L2 ACTG1 COL3A1 NR3C1 RBFOX3 ADAMTS18 LTA CD163 GFAP AIF1 OR10K2 KLK1 TREX1 B2M FASLG ROCK1 PROC OCLN GATA4 CCL5 IGLL5
NDUFS4 ROCK1P1 GP1BA USF1 EFS FOXP3 AQP4 TP53 NONO CKB KMT2A BBS2 MMP7 APOA4 BCL2 IGLV3-9 KCNMB1 LGALS2 NFAT5 INSR EDNRB BMPR2 BMP2 CXCL16 GJA5
ALOX15 ADAM12 INTS11 NR1H4 LNPEP CSF2 AHR ABCC9 MYH6 ATP12A CREM UBR5 ATP4A SLC9A1 VEGFB PYGL LMNA SYP CYP7A1 SAR1A ALOX15B OR4F29 GLA PPARD RAP2B
LDB1 RAB1B CEL CHGA EPO CKM ARF3 HSD11B1 APP HPSE2 NT5E GRK4 MON2 PPAN IRF6 MYD88 SREBF1 PPIA NR1H3 MTOR PAPPA2 S100A8 DCX CXCL10 SAMD11
VKORC1 COPS2 ADIPOR1 KLK15 MYDGF STOX1 ADRB3 COL1A2 PDGFRB PYGB ZFHX3 SIX4 NES BLVRA COL14A1 CNR1 ADRA1D MIR210 LRSAM1 GSTO1 S100A9 MAEA DNM2 CDSN CSN3
ADAM17 CCL3 TGM4 PHLDB2 UCP2 CKMT1A THBS4 LTA4H GPS1 RAMP1 HADHA EIF2AK3 TRPC3 PYGM PNMA2 HBB CKMT2 CHD1L SRF SOAT2 CKMT1B CYGB TFPI2 LY96 CASP8
FDFT1 NINJ2 LDB2 PER2 NDUFS7 CTSD COLQ ADM2 IL2 LGALS3 KIF6 FST RAMP2 EDN3 SCD VCL LGALS1 ATP2A2 CDK11A EDN2 HTR1A GNB1 CTSG SGK1 OR10A4
CTPS1 CYP1A1 HBEGF RERE SERPINA6 STXBP5 HLA-A F11R TRPC1 IRS1 FOSB RNF213 GPX3 MDH2 ARRB2 CYP4F2 SAA2 PSEN1 ACADS G6PD GCH1 CRLF1 CCL13 MAP9 ADIPOR2
JAG1 TRPV1 MDH1 KLF2 S100A12 TPM1 APOC1 PSRC1 COL18A1 WAPL LCK NPC1L1 MEF2A ARHGEF12 PHACTR1 MIA3 STAT1 CES1 LDHAL6B TNFRSF25 CA4 ITGAL ADAMTS7 PRKG1 ACVRL1
SLC6A11 SRI CARTPT VLDLR AAMP GHSR LARS1 APOM ADAMTS1 TNFRSF1B CA6 CDKN2B NOX5 DDIT3 LRP5 TAP1 IDE HMGA2 GUSB LDHAL6A GPIHBP1 AURKC SLC6A4 PRIMA1 IDO1
LTB4R MAOB MAP4 INA HCAR2 MTHFD1L FGR HLA-E MLC1 FDPS ADA BRAP RNPEP CMC4 AFP UCN F13A1 ABO ATP2B1 FGA BSG HAND1 LIPE BGLAP HBD
AKR1D1 BMP7 OR2T12 PGBD1 KCNAB2 AKR1B1 LDLRAP1 KCNJ8 MAP3K5 COG1 DSE MMP25 ACP3 CD44 ACVR2A RAC2 ARRB1 HLA-G LDHB FAT1 SERPINH1 SMOX BMP4 SHC2 TSPAN10
ANGPTL4 CR1 ADRA1A GLP1R AMY2A WIPF2 EIF2AK4 LDHC PIGF GGT2P RGS2 CHIT1 CXCR2 ADIPOQ NGB ARG1 PLGLB1 CRHBP NLRP3 PATE1 NEFH IL4 ITGB2 SERP1 RER1
PTCRA EDIL3 TRIM65 GLS2 MYEF2 CD1C PDZK1IP1 ACRBP SLC22A6 MTR ABCB1 PLIN2 MSR1 BDKRB1 PPT1 ENG ANGPTL3 BEST3 CCNA2 ITGA4 SLC22A10 KCNA5 HDAC9 RHOB CA5B
TGFB2 S1PR3 FGF23 BAD TERF2 GCM1 PDGFD MIR21 CPB1 CLEC2B GAS6 IL33 PCDH8 SLC6A15 HAS1 SDC1 KLRC2 CYP27A1 KCNN4 PRKCH COL4A1 CCND1 ATIC TNFSF14 GDNF
WNK4 CASR AIRE KALRN APOC2 KCNJ11 KCNK3 HADHB KLF5 GUCY1A1 CKLF STK39 HRG P2RY2 OR13J1 ITLN1 PSMA6 CTSC LIG3 GSTM2 NALF2 APOF TGM5 PDE4A HTN3
RND3 FUBP3 FOXO1 OR10R2 DCLRE1C DAB2IP C1QTNF5 CLDN5 MYH15 SYNPO GSTM1 TRH VDR C1orf105 FADS2 ENPEP GJC1 PDYN CA3 ADAMTS3 KISS1 HDC HSP90AA1 NAT10 LHFPL5
ABCG2 PRDX5 GSTT4 GSTT1 PSMC6 TRPC5 CFAP74 SCNN1B INHA UAP1 PANX1 IL17A SCARF1 YME1L1 TOR2A NRGN NEDD4L ADAM15 HAND2 SPARC MEF2C VIP ODC1 TNFRSF14 TJP1
NOS1 CORIN SYK ACAP3 CRYAB CASQ2 ALDH2 ASIC1 EPOR IGHV3-30 FTO PIK3CG DGKZ AMBP IARS1 AAK1 PALLD ZNF85 KRT3 PSMG4 IL2RA CLEC3A TIE1 ILK PER3
UCP1 RYR2 DHX15 TNFRSF12A CDKN2A NTSR1 LST1 KCNJ5 PRTN3 CA1 MFAP4 RTN4 SNRNP70 PDE1C NPHS1 UBE2Z SOCS3 ADRA2B PTK2B MFGE8 CHRNA4 TMSB4X EPHA4 CXCL1 AQP1
SCN5A CLIP1 ACRV1 DNM1 PTAFR A1CF MAD2L2 FBN2 RELA CLEC10A NTS KPNA3 ADAMTS4 SELENOS EFNA3 TAF1 MET ENPP1 LRP8 SLC6A7 PDE9A WASH7P PPIF CYP3A4 CCL7
MPST APOBR WASHC1 MYL2 OSBPL9 ALOX12 CEACAM8 CS IVD WASH6P GCLC HTRA4 WDR20 AIFM1 CTSA VAV3 NAAA SCNN1G MDK CYP2D7 FYN TRPC4 EXTL1 CASK SP6
MARS1 RHD ARR3 AGXT2 EPHX1 PTGER4 HPX HLA-DMA SDC2 SYS1 GRIN2B CYP2D6 IL12B WNK1 TRIM37 TRIP12 SP1 APCS COMT SERPINE2 NCEH1 TXNDC9 SRY MUC20 ERF
RTN4R ATP1A4 TNFRSF4 EED ABCC6 CAMK2A CXCL9 EGFR BRINP3 CASQ1 ADGRE1 KIR3DL2 CHAC1 IRF1 CST7 FGF21 IRS2 TTLL5 BECN1 SZRD1 TRPV4 MAPK7 GLRX SPSB1 TGFB3
NOXA1 CYP11B1 ERVW-1 HES2 KCNK6 TCF7L2 FAM131C GRHL1 NDUFS3 PNPLA2 PCDHB7 TBPL1 SLC7A11 MRI1 PRSS21 BET1 TGM2 NSD2 LAX1 BMP2K KLHL21 CPT1A LPAL2 HPGD SPTA1
DAXX PDZK1 SERPINB7 MRC1 SLC2A9 PTH1R RRBP1 MAPK9 HMGA1 CHD3 ABCG4 FASN HSD3B1 PDE1A SGMS2 HPGDS ACAT1 SLC5A7 FCGRT NPHS2 BACE1 ADORA2B PTP4A1 PDGFC RHCE
SCAP ZMYM5 PHF12 CDH4 KLF4 OXGR1 RGMB C5AR2 MIR145 CILK1 ECI2 IL6R ADD3 GPR135 PFKM PNLIP GPER1 IGF2 CCN1 ATP2C1 LMTK1 ADAM10 FOXJ2 LBP S1PR2
CTNS RPS6KB1 MYL3 CDC123 UBE2K SIX5 HSF1 SORL1 TLN1 DNASE1 NR1I2 DCPS SDC4 HAMP ATG4C SERPINA4 CDK2 DLGAP4 CAMP F11 RNASEH2A AARD WAC TNKS TPTE
NCBP3 TCF21 CDC42 TRPC6 GNAQ CLU KLF10 KLK3 CAMK1D REL P2RY1 JKAMP ANKRD37 GCLM NTN1 CD86 TBK1 NR1H2 VEGFC TBX1 ANGPTL2 FGG ERC1 DCT CXCR3
CTSK CFD ATR MPL PLA2G2D STAB1 IL20RA TLR3 NANP AXL WRN TTN CUTA SERPINB6 CELSR2 IGLV5-52 SNF8 OSBP ACOT7 SLC1A2 PCDHA10 SLC6A2 HAS2 CDH13 ANXA7
HSPG2 EFEMP2 TES COL8A1 PRAMEF20 PIGC CDKN1A EGLN3 ADRA1B XIAP PDE3A B3GALT4 SMPD2 CCR1 SIRT2 KLHL17 NCBP1 FURIN GSK3B PPARGC1A CALD1 OR6B2 MLYCD HNF1A C4A
HSPA1B DNAJC16 RYR3 MAN2C1 CSF3 MYOZ2 RPIA TRPM4 CACNA1B IRAK1 B4GALNT2 SLCO4C1 ARHGAP31 CDKN1B PCYT1A CTSH LHB PTCH1 PENK RUNX2 CH25H PCMTD1 ABCC8 FBXO2 PRB3
DNPEP CD69 IGF1R TXNIP CROT CPSF4 PCSK7 WRNIP1 PEX14 INSIG2 SLC2A1 GET1 CYP8B1 BNIP3 PITX1 ADD2 SLC17A7 CTBS CAGE1 SLC9A2 ATF6 RHOA LRP2 CYSLTR2 CTRL
ZHX2 EXOSC4 DDR1 NPTXR EFNB2 TNXB ITM2B GH1 AMT AMD1 GPBAR1 PF4V1 SMPD1 PARP15 IDH2 PSEN2 NOSTRIN NEUROD4 PLAC1 CLASP2 IL6ST SPINK5 MEGF6 CA2 PTPRO
G6PC1 RPS19 CLCN6 TNXA PEX10 CNR2 OLFML3 TFG NEDD4 LAP3 GRIN1 PXN SLC17A4 CD1D CRABP1 NANOG PTPN12 CTSL IL20RB CNMD CHRM1 BTN2A1 CD83 TRIB3 IGLV3-10
ASPSCR1 CCN4 ACKR5 ZBTB48 SERPINA3 CXADR PTPRD TPH1 IRF3 HADH NCOA1 NR0B2 SERPINA1 CDIPT SLC10A2 MERTK PCNT ERN1 CFAP251 GRB2 NFATC3 HTN1 ATF3 NR4A1 PKD1
MRAS CXCR4 FKBP1A PTEN PARVB FUT7 FGFR1 C18orf54 ATF4 ZNF627 ARHGEF16 FPR2 THBS2 TNFRSF19 MIR221 FSTL3 MEFV PMCH BRD4 ATP11A DRC11 PSMA7 SLC24A3 CDH2 CCR7
GSTP1 BMP5 CANX PPARGC1B ADRA2A VSIG4 NEFM SIGLEC6 MECOM TPRG1L GAA TMEM207 MAZ ADO GNLY ERG CXCR6 STX4 NFKBIL1 CCL8 CSK ERVFRD-1 CNOT1 ATP5PF PCYOX1
TBX3 MIR27B PEMT ANXA2 GRK5 HAS3 INPPL1 ATP2B3 LTF RAPGEF2 PRL ZAP70 NCAM1 PRSS8 GUCA2A KCNG3 CR1L RPGRIP1L ZFYVE9 LIPA CHURC1 KIF1B SAMD8 CLCNKB DEGS2
ENKUR CAPN10 TTPA HPD PDXK UTS2B CELA2A UMOD PSG8 KEAP1 FLNA PRF1 SAP18 TNFSF10 KIF2C PKD1P6 CCL4 POLB OSM TCHP ADA2 CDKN1C XBP1 MIB2 TJP2
GLS NAA10 IKBKB DGAT1 PROKR1 RNGTT CACNA1D SLCO2B1 MAOA AEBP1 KCNK9 HCN4 TAS2R50 SPIN4 NOG LRBA ALDH8A1 USP48 SLC22A8 THUMPD1 DBNL CYP17A1 KCNA2 HPSE PTGDR
LARGE1 LBR FMO3 SMAD9 TLR1 RBPJ RICTOR S100A4 EDF1 PLA2G4A SLC6A1 ADGRL4 SERPINB2 INSIG1 CARD14 CXCL2 MFAP2 ERAP1 SLC17A3 FBXW2 PAOX DNASE2B HMOX2 CDK4 ACACA
MARCHF11 IL1R1 MAPK1IP1L PCMT1 XDH TRAF6 PEAR1 HSPA5 GRIN2C TSPAN8 SGMS1 CACNB2 DDR2 RFC2 POFUT1 CCL21 MIR222 CRHR1 KLRC1 CES3 ANGPT4 PIR SCNN1D ADORA2A FBLIM1
EMILIN1 VIPR1 HGF SCNN1A PEX19 PIDD1 CHI3L1 NPC1 CFH AGBL1 RAG2 SHD GHR S1PR1 AGTRAP NR4A3 RPTOR ALDH4A1 TRIB1 BMPR1A FCGR2A UNK TMBIM1 MIR146A CYBB
PLIN5 IKBKG CTNNA3 EPAS1 ID3 TRPM7 FABP6 THY1 PHF1 WDFY2 KCNK2 IGLV9-49 TNFSF12 TMEM18 CD80 ABCA2 CLEC3B CTNNBIP1 PLA2G6 PRDX1 DLL4 KAT8 NADK BHMT2 OR13G1
KLF15 CHST13 HSD17B6 CYP46A1 SLC38A4 TMEM38A SLC36A3 CD46 AR CCL19 RYR1 PLCD3 RGS5 KCNA6 TNFSF11 PLIN3 MARK3 FLNB PTPN11 YWHAG WRAP73 SAMD4B LRRC25 PLCG1 EXOC2
ZNF197 FERMT2 PLPP3 PASK KAT5 TPST2 MMP10 GIP CALB1 NOX3 OGT PLIN4 DCTD CR2 NAP1L2 CD209 TFRC ORAI1 P2RX7 SACS SERPING1 GPLD1 TTC34 SMAD7 WDR12
SPTB CCL23 LGALS14 PIGN KCNJ1 STAB2 PTPN1 S100G LYN LRP1B SLC2A10 SDR9C7 USO1 IL32 STIM1 FADS1 BMP8B LIMK1 MLPH MAP6 CAV3 SQLE VAMP8 COX6B2 UCP3
CDAN1 SLC35E2B RETREG1 SRA1 EDEM2 ARL4C SCGB1D2 SLC9A3 CCL11 HLA-DQB1 HNRNPAB SRP72 DIABLO IRAG1 NRG1 ADORA3 PDIA3 OXTR IMPA1 CDKN2A-AS1 SAMD1 ADCYAP1 SLC16A8 SIRPA PRDX6
CTSV RBMS1 ELSPBP1 MIR133B RAET1E S100A1 KRTAP1-1 KRTAP1-3 MANF CARD16 AOPEP SP8 FXYD1 PZP SOCS2 POU2F1 ENPP2 BMP6 GLO1 LRP6 WDR1 CYP1A2 BMS1 LYVE1 STAT6
LTBP4 ATM ELAVL1 ZNF185 TPT1 WWC2 PROK1 SH2B3 DCAF6 KCNK1 MEOX2 ACVR1B TPST1 MLN FBXO44 C1QTNF9 AS3MT ZNF202 CYP2A13 PLOD1 CISH BBS1 WASF3 SEC61A2 KLHDC3
FEM1A BEND7 LXN ZNF652 ADCY8 COX4I1 THAP5 NPC2 TMEM170A SLC9A6 ATE1 PSG9 PPP1R14A SEC61B NTM HHIPL1 OLIG2 SLC9A5 RAI1 CAPZA3 NR5A2 PLD2 HDAC3 LMF1 OSBPL8
DNM1L C11orf40 SLC18A3 MMP24 TGFBRAP1 STK3 FCN2 NKX2-5 NFE2 PNKD AQP3 OPRK1 HDX RDH13 TIPE2 HCRT CD22 ATOH1 GZMB THEM5 ANGPTL1 KLK6 SF1 APLN PAH
NEK3 SDF4 CA8 TSPY3 TSPY10 PGC HTR3A NPEPPS ZNF699 NUTM1 C19orf33 MRPS7 PAK1 CRIP2 RXRA BHMT MBL2 SERINC1 FCN3 ABCC2 GDA CNN1 AWAT1 ATG13 TSPAN5
SLC39A2 CHID1 SDHAF2 BCL2L11 STARD8 CDR2 ZFPL1 AKR7A3 LRRC38 PRG4 ZCCHC7 COL1A1 EXOC3 BMP1 UST HCN1 RETNLB AKAP10 KIFBP LPXN SFTPC PLEKHA7 MMP15 DR1 NOS1AP
NLRP12 CROCC CD276 SH3PXD2A DTNA SRPX2 MAP2K3 KCNJ2 EZR HEY1 MYRF H3C13 H3C14 H3C15 ZSCAN1 CCM2 SLC41A1 STOX2 OTOR SLC27A4 SLC38A5 CFAP299 MAF MPP2 LSR
PTPA KRT18 SCPEP1 NFKBIB NGFR FTCD RSPO1 DGAT2 LILRB1 ESM1 SLCO1B3 ADH5 MSN DUSP1 PAEP DDC C8G CLEC16A C1QTNF12 MON1A GCGR EIF3M CYP2A6 SH3BP5 RIPK1
HTR1B STK26 SCAND2P A2M SLC7A1 HSD3B2 DHX34 GRP SLC1A7 C8A TLR9 PIGZ TIMM13 SP3 MIR186 AHCY SERINC2 SP7 ZKSCAN1 BNIP1 PKLR ADK SMTNL1 NPY5R HMMR
UCN2 GDF2 CCN3 COL4A3 TBX5 RALGDS HDAC5 SPTLC2 MAG MSX2 IFITM3 ELP2 CYP2C8 HFE CSF1R AK1 TNFSF9 PDCD11 FRMD5 RAB3IL1 TAB1 LARGE2 SLC2A5 GRM1 CHGB
CD151 KLF3 CRYZ DAND5 RCOR1 CACNA1C RNF34 LIAS S100A10 FIP1L1 ENOSF1 ARAP3 SFTPB NFYB DYNLL1 PCP2 PPA2 ADRA2C ANPEP SECISBP2 CEBPB SCO2 ACO1 KRIT1 SLC6A6
ONECUT3 IGLV6-57 MYL12B PNMA1 TLR6 PLEKHN1 NPR2 SUCLG2 CSRP2 P4HB NEBL FGF4 WNT5A FANCB BANF2 IQSEC1 IGFBP2 FOXF1 PLA2G12A FICD UNC5D GRN FRG2B ALYREF LACTB
ITGB1BP2 SYDE1 KLHL3 MYBPHL TACR3 JAZF1 ULK3 VARS1 CACNA1H NFATC2 TGS1 RDX ZNF263 SLC43A3 OSTN TEX2 HSPA12B AADACL3 LCA10 SLC5A4 GCHFR PIH2 MZF1 GPR180 DBT
P2RX1 CLOCK DNMT1 IL9R PDGFRA ANO7L1 MYL12A CEBPG SPHK1 C8B IL1R2 DMRTA1 CIB1 RENBP SLC41A2 ZC3H12C KCTD20 TUBGCP4 WNK3 CNOT2 ARHGAP32 GPBP1 FOXG1 PROZ ANXA6
CPS1 ABAT CNN2 APLP2 BAK1 GC ROS1 HSH2D CD164L2 ACTN4 HTRA1 ATP10D PDCD2L FBXO32 TMEM258 ISYNA1 CLCN3 PARM1 PPIH TFAP4 LPP SOX17 TAOK1 COL8A2 ZNF23
KPNA2 SLC6A18 CMKLR1 FSTL1 CYP27C1 SMPDL3A KIN PRUNE2 FEV IK FCF1 IHH ZNF92 GREM2 PEPD ATP8B1 SLC38A1 TALDO1 IGLV5-48 GTF2E1 MMP28 PIAS1 ADAM11 RD3 KCNN3
VAT1 CAP1 SNRPD1 APOLD1 LRRFIP1 ARHGEF3 INSL4 CLIC3 CTHRC1 KCNA4 HSPB1 MBD1 PPP1R12C FBXO38 CYP2B6 TPO MT3 PDCD10 KCNQ1 GPR171 CREG1 ANGPTL6 FGF5 LPAR2 CD274
AQP7 CNN3 GCAT MTARC1 DDO SLC9A9 GPR37L1 CYP3A7 HNF4A AGMO FPGT TAS1R1 CSMD1 AKT3 PRP4K FSTL4 PEX3 LSS FABP5 F2RL3 NFATC1 HCN2 COL5A3 FLVCR2 RAET1L
FUCA1 SLC43A2 RTN3 RABAC1 AQP8 CALR ATG4B ACOX1 HRAS RFX5 NOTO MAP2K2 SLC47A1 SLC16A3 CD14 TLK1 CLP1 PSMC5 IL16 TOE1 IL19 GPR132 NOMO1 IL22RA1 C12orf43
RRP12 SENP2 FAM174A MAK16 SRCAP IL13RA1 DHCR24 NAPEPLD BHLHE22 MAP1LC3B2 RNF149 CPTP LYPLA2 CHKA TRAPPC9 RNF112 PDHX ACSM2B DNM3 BLMH CD55 SUMF1 PDSS1 EPHA6 OR2Y1
PYY TCHH FGF19 MIR192 APOBEC1 CAND2 RGS18 TFAM BSND RXFP1 SLC1A5 MYOM2 ACTA1 DCXR TRIM25 PMF1 UFL1 PRKD1 CMTM7 DRD1 TARBP2 ADH1B ALG6 SCGB1A1 VPS13D
NOVA2 APEX1 FGFR4 ZFYVE1 SLCO1B1 MARCKSL1 MIR217 SNAP25 SDCBP STAR GOSR2 IL12A LIMS2 CYCS TUBA1A ILF3 IDH1 KIF9 PXDN GNA14 MRPL51 MED29 MC4R FRMPD1 CORT
ULK4 CSRP3 SYN1 KLF12 CCDC34 ATP1B1 SLC25A3 AHSP CFI GADD45B SIRT6 ADNP ASS1 FOXD3 ATP6V0A4 THPO HPCA P2RX4 WWTR1 KCNJ12 HLA-DRB1 GTSE1 PLCH2 CCL4L2 CEP104
KAT7 SMAD6 NACAD CUL3 SCN7A GPT CCL4L1 TBX18 ZNF667 ARHGEF11 GPR17 VAV1 AQP2 ABRAXAS2 SUGP1 EHMT1 ATG12 HVCN1 TBCD ITIH4 AVPR1A ALPK2 MOBP IGLV1-51 COL4A2
MC3R LIMS3 NLE1 COMMD5 ATP6V0A1 GIPR ASNS RRM2 CHRM3 GJB6 KRT84 SLC22A3 PITX2 SYT1 MADD EGFL7 SMAD4 CPVL SLC12A1 GLUL ADAMTS20 PCOLCE OXSR1 SEPTIN1 GRIA1
STAM CGB7 ITGA5 DVL1 PARVA CGB5 PLEKHG5 PCSK6 HNRNPUL1 FGF12 NCF4 CALCR IGLV1-50 RUNX3 ISL1 CTNNA1 CD19 CLNK TPSG1 LTC4S F13B AANAT GIPC1 MAPKAPK2 COL6A1
CDH1 TP63 MIA UBE2S GRIN2A CD93 HNRNPK ABRA ATP1A1-AS1 SLC27A1 EEF1A2 PRDM2 PCM1 JPH2 TBCE MEN1 TACR1 MAL TNMD ALLC UCN3 PRKAA2 HLA-B FGF13 CAMK2B
C9 MARCHF7 KYNU GSN CCNDBP1 HLA-DQB2 APOBEC3G DDA1 BMP10 SSTR1 CFB ACAA2 CGB3 KCNQ4 DLG4 CGB8 COG4 SLC35F3 KHK MT2A MALL NAGS HNRNPA1P4 SLC25A20 CCDC85B
DPF2 DNAJC5 NKX6-2 OGDH INIP IL18BP AP1G2 ADSS2 CERS5 ARHGEF1 EPHA2 JDP2 ADHFE1 LRRC32 NDRG1 SRR POSTN LEMD1 SEPTIN2 FLT4 FGL1 SCN4A HTR2A MYO5A NDUFB5
TCIRG1 PRKAA1 CYP4V2 PAX4 CNST JMJD6 IFT122 HLA-DPB2 EPHB4 BBC3 UPF1 MAP3K11 DPT ATP6V0A2 PTPN3 SGSM3 KCNK17 ABCA3 NVL AQP11 SP9 ACO2 LRCH4 DPYSL2 FXYD3
MEMO1 MRTFA NEFL ITGA9 PPT2 TBX15 FAAH PDXP SLC30A1 CLIC4 PLCL1 UBIAD1 KIR2DL1 RET MYO6 IGHA1 BMPER OAZ3 HRH1 AKR1C3 NR5A1 FBXO42 CYFIP2 ASPH ST20
CILP2 EPHB2 PRDM6 GRB7 TAMALIN SPAG9 PRAMEF12 TOP3A KIR2DS4 TXNRD1 SLC36A1 ADM5 MASP2 SLC15A1 ELOVL6 SLC17A5 TRPM6 HK1 TCN2 TREM1 ATP5F1D CLDN16 NPTX2 GCDH ADAM8
RORB PRAC1 GH2 PRDM16 EDDM3A SDHB TFCP2 PTMS CPA6 MAPKAPK3 PTDSS1 SLC4A8 GAST MYH10 SLC5A8 ABR ZC3H12D SLC1A3 TCERG1 CAMK2N2 NDUFB1 CHST3 KHDRBS1 PIK3CB APOC4
PCSK5 BHLHE40 HES5 NCAN SEPTIN3 EMG1 CELF4 THOP1 MACO1 MANEAL CDK5 PIKFYVE DNAJC22 TNNI1 TCF7 LTBP1 CACNG1 IL4I1 MESP1 ADCY6 CYREN BEX1 BEX2 SLC4A1 POLG
MSTO1 TSKU DNTTIP2 FKBP2 SLC30A2 ENHO STPG1 YOD1 DGAT2L6 CPM HSPA8 TRPV5 VGF PRSS30P CHD1 PTGER3 DES SLC26A4 BRD7 FGF10 A1BG SEC24B NTF3 CRYBB2 RND1
PDP1 BEND5 CABCOCO1 TFAP2B NEGR1 IRX4 CLDN11 ANXA1 SORD EFNA5 HCCAT5 CYP3A5 LBX2 NSF CNTN3 MYLIP XYLT1 MMP23B SHKBP1 ARSI DACT3 EIF2S1 ATAD3C TRPM3 FBXW10B
GHRH CASP2 ISX EDDM3B IL4R NPFF SLC3A1 ITGA1 KCNS1 LAG3 CD47 SHF PTPRC KCTD1 EGLN2 STYK1 MTMR4 CIITA FGF17 ARL2BP RALA ITGBL1 IDUA DIP2A SLC8A2
ADGRA2 EPB41 ECI1 SLAMF8 TDRD10 ARSA NDST1 PSMB1 HGFAC ANOS1 HAVCR1 PPP3R1 GSTZ1 ACVR1C CYP20A1 AZGP1 PRAMEF6 ZKSCAN7 ERAP2 CENPV ADAR TNFRSF13B GPR25 RPS3A PVALB
MYBPC2 MLXIPL CTXN2 LYPD6 DRD2 ZFP36 P2RY13 MAP1B BLOC1S6 GNAS LCMT2 ARHGEF10 NDN NID1 MAP4K5 GBP2 ENTPD1 TCTN1 APOL6 BRI3 LGR5 SLC41A3 MED8 LGALS4 ATG5
AKR7A2 VSNL1 IFNL2 OR2D2 SNTB2 CLTRN WSCD2 PRR11 KCNF1 IGLV3-21 SLC71A1 ADH1A CLIP3 SLC16A5 FUT3 SCG5 LAD1 MVD ACOT13 EEF2 SLC16A7 HTR2C HIF3A SLC27A2 GABRA1
CNBP RASL11B HDAC8 KCNE1 ARL15 GRINA TRIP10 PRAM1 SDHD BAZ2B ST6GALNAC4 ADCYAP1R1 TNFRSF18 MOGS PARP14 DPAGT1 IAPP KCNA7 VIM PBX4 SPG7 SLC1A4 BRS3 SEMA6C ELMOD2
SPRED1 FDX1 BBS4 TYW3 CBL MED17 CUEDC1 WNK2 ATP2A1 ENDOG ERBB2 LGALS3BP CNTF DUSP9 GORASP2 C1QTNF1 PEG10 HLA-DRA STK24 EPB41L5 GZMK FRS2 AFM LOC102724852 KLK5
SEPTIN12 EGR4 FARSA PRDM8 SLC14A2 ARHGEF7 KCNQ5 KLK10 HOXA4 CYP4A22 FERMT1 FBLN1 IL33R GALK1 LAIR2 COPS3 ABHD2 KCNS3 KCNG2 FBXL15 MMACHC MEX3C ATP8A1 FOLH1 HSPB7
SEPTIN4 GLTP INTS9 NT5C1A KCNK4 PSTK ADGRE5 PSG6 ARL5B CSNK2B ACR LARP6 ECHDC3 DNAJC5B POU3F4 SPAG1 TRPA1 OMG NELFCD ZIC2 GRM5 LLGL2 NFIC COL6A2 NUS1
INHBA NFIX AGPS NOL9 PTHLH ICAM5 VTI1B MED10 GIN1 CXXC5 METRN BOK KCNA10 SGCG INHBB RING1 CLCNKA GOSR1 SGCE VDAC2 PCDH12 GP2 LMNB2 KLK8 NOD1
LIMS1 SLC25A13 OSCAR PARK7 ZNF208 SAMHD1 LVRN CHIA STK25 ARL6IP6 TTC7B TCF12 UBE4A CNTNAP3 GREM1 CAV2 ARHGAP30 TEAD3 MAPDA PAM DUOXA1 SLC22A12 TNKS2 HHAT SLC16A2
USP9X UBN1 CAPN2 MTRR BFAR ZDHHC23 PARG CINP GYPC PEG3 WT1 PPIC PARD3 RARA DHRSX POLE4 TMEM123 LRRC8B ZNF335 LIFR PCDH18 ERV3-1 CLEC4C ARHGAP42 HIF1AN
SUMO3 GNA11 ADAM30 NMT1 FRMD6 NLN GNRH1 KCMF1 ID1 TAT MAP3K15 AP1M2 EXTL3 ASIC2 SGSM2 GALNT13 TNNT1 NXPH4 NHS CYP1B1 GNA15 SCGN ADAMTSL4 TXN2 UBC
SULT1A4 SUOX MCEMP1 ZPR1 SUMO2 RDH11 P2RX3 CLIC1 ALAD POLE3 SOX6 RPS27A DYNC1I2 PICK1 SH2B2 INSL3 COX6A2 ADAMTSL2 EHD4 ABCC5 SEPTIN10 CAPN15 GATAD1 SLITRK4 MFSD2A
PLBD1 ACADVL MOG RGS7 DNAJB11 NDUFAF1 KLF8 KLRC3 INSL6 SLC16A6 CPT2 SLC9A8 R3HDM2 GPRC5B LAMP3 GRID1 CYS1 GOLGA5 PRMT1 KLHL2 TARS1 TK2 AP2M1 ABHD1 ROM1
NME1-NME2 PPCS GRAMD2B HGS POR SNX5 SLC6A9 TREML4 C16orf82 SPON1 ENSA ZBTB7B GAMT SLC4A4 GCKR NSL1 NMU SLC9B2 CHST12 NDFIP2 SPATA21 RASSF1 GALT SERPINA7 FBLN5
PIGH MCHR1 NT5C2 CD300LG IGSF3 ST6GALNAC3 NEUROG2 SIAE CFAP90 APOO MYO1B FOXO4 IL34 GABRD MMP17 ST6GALNAC5 SPINT4 TOGARAM2 NUDT12 ZNF716 SLC25A42 AUNIP SAMD12 COMMD1 CSGALNACT1
DRD3 ADAMTS17 ATP2A3 CYB5A RXFP4 ATP2B4 HCRTR1 NELFE SCN3B SRSF2 ARL5A SERPINI2 SCYL3 LY75 HECA CD2 FKBP1C TIAM2 KCNIP2 NFATC4 HSF4 PAX2 PMM2 OGN HEG1
KCNQ2 UBB GRAP REST ACOX2 PML SLC16A10 SLC23A2 CENPB PDE7A IL21R ALG14 DSC3 NECTIN2 FYB1 NDUFAB1 OMA1 C5 ASIC3 DLK1 SUPT20H LPCAT3 UNC5B SAR1B FOLH1B
CLK1 DAPK3 CBLN2 SIX3 KCNE2 SLC26A6 KARS1 PALD1 KISS1R APCDD1 FBXL17 EVL ATP2B2 NFKB1 LOXL3 ZNF101 TLCD4 ABCB6 NEUROG1 PSMD9 DOCK11 FBXO17 PLA2G5 HM13 IL31
AEN KRT7 TRAK1 AMPD1 SLC38A2 ZMPSTE24 GALNT15 PTK7 BTNL9 DLX4 MYL11 KMO FGF7 GTF2IRD2 FEZF1 CCNE1 BIRC5 BRAF PNOC GRIA2 HAP1 GATA6 CYP24A1 GABBR1 PRAMEF9
RARS2 DSP IGHV5-51 NDFIP1 GGA2 METTL18 NAB2 PTPRN2 MNAT1 YY1 OR13F1 GZMM SMAD5 HNRNPU CHRM4 FEZF2 GUCY1B1 APOD MIRLET7E ABCA7 SULT1A2 ORC3 SLC35A2 EDC3 KLHL27
ATG16L1 UNG NEO1 MESD IL13 KRT31 IFNGR1 NME2 RBPJL MAPK1 NDST4 FKBP1B SSB PRKN TLE5 BBS5 PFN1 MINK1 PTPRE GADD45A MCAT ATP6V0D1 MYO1C FAS PSMB6
TIMM8A INMT AGRP SCRN3 CAVIN4 BANF1 SKIC2 SSTR2 GAD2 ABCC1 SLC4A5 MED28 SOCS1 SCP2 MOB4 CD74 BIN2 KAT2B CBY3 CCR6 ARHGAP24 SLC24A5 CBARP LY86 ACADSB
SEC16B TRIM72 AKT1S1 PRKCZ TRIM21 TXNDC17 AKT2 NISCH SIX1 SLC25A18 ASCL2 GRM2 PTPRZ1 PFAS IDS SLC13A1 MMP11 SIX6 WNT1 RFXANK KCNH2 TRPV2 TXNRD3 SCUBE1 TANC2
PROS2P SEMA4B FES GALNT2 KIF17 F2RL1 TAC3 TSN SEMA6A ABCB4 GRIK1 KIR2DL3 GCK TRHR UFM1 IGLV1-47 ANXA3 ATP13A1 PAX3 EXOC7 DNAJB9 BUD13 CAVIN3 FKBP4 FAU
PKHD1 PNP ZNF135 CPNE4 OR4N4 NME1 IL15 HSD17B10 BCKDHA PRKACB RIPK3 RGS4 HYLS1 CBY1 SENP1 CXCR1 PKD2 ARHGEF2 GBA1 OR2AG1 PTTG1 GGCT RBM41 TLK2 EHD3
P4HTM RPE65 TREM2 SIRT3 CHMP5 MYBPC3 SLC25A1 LAT GTF2H5 PLCD1 ISCU ITGAD ANXA4 CD8B MID2 CRIPTO RCAN1 COL2A1 GBE1 CYP27B1 KLHL31 COX6A1 STRN CDH11 SERPINI1
KEL PEX11A MTMR9 STEAP4 MARCHF1 EBAG9 PSMD1 GPA33 PPM1E PCF11 RARS1 HDAC6 EMP1 CELSR1 COL15A1 SLC22A2 SHROOM3 ARL6 MTHFD1 NDUFB11 CACNA1G ITM2A PIK3R2 AQP9 ARHGDIA
GSTCD BCAN XYLB NDUFS2 NACA EXT1 PKM ECEL1 ITPR2 TMOD3 KCNK10 TMBIM6 APAF1 ACTC1 PNMA6A SIRT5 SORBS1 KCNQ3 CMAS GLG1 ADCY7 DNAJB13 AQP5 CDA SHC4
RLN2 GPR68 STN1 RHOF FRG2 LRPAP1 IL10RA IGLV1-36 MN1 PDCD4 XCL1 NDUFA12 MIR26B C7 CALU SPHK2 GPC3 NNMT RIPK4 H6PD FSHR CASKIN1 ADGRG6 URI1 UBR1
SOX2 LUZP6 CORO1B HSPA9 S100A11 SKAP2 CLCA4 PSME4 SH2D2A KCNB1 LHCGR CDC27 GNPDA2 DLGAP2 GFM1 GCOM1 GPR35 SPTBN5 C1QB CYP19A1 PPP1R15A PRNP TXNRD2 SLC17A6 IGF2R
RRM1 POMP POLI LOXL4 ADAMTS10 SRMS CFHR2 CNP VDAC1 SLC7A5P2 SOX9 TRIM47 PSMB4 SORBS2 STK10 ANO1 CDON CCT4 SNX1 WNT11 JPT1 HSPE1 DSTN RFX1 VTA1
PPP1R12B HCK PARP2 MAP3K12 OTP TBL1Y CRY2 CD163L1 PPP3R2 PAPLN OR51B5 MRPL38 LRRTM3 ANKRD1 RPL22 ACKR3 GSTM5 NFE2L3 SLC2A6 ARG2 SFTPA1 XYLT2 TTK NLRP1 GAL
RPS6 ESYT3 TRPV6 RBBP8 NADSYN1 EGLN1 ETV7 TWNK ZFR CCKAR HES4 TLL1 TOMM40 ERP44 MORF4 MICA STC1 HMGB3 NPAS4 P2RY10 PHYHIPL INPP5D CEBPD BBS7 PWP1
ADAM9 KCNAB1 RINL FAM3C ELAVL3 TBCA NEUROD1 PDE1B MARK2 NOC2L GEN1 PDIA2 PIK3CD PDK2 KRT40 SULT1E1 C4BPA NOCT MAPK10 GPR183 C3AR1 PRDX3 KERA TSHR TXLNA
MIER1 MMP26 PREP KCNC4 PRKCD JUNB PABPC4 CAMKK2 DRG2 GRIN3A LMAN1 DFFB PALM HTR2B MUL1 CBLIF KCNE5 DHFR MKKS CRYGD KIR3DL1 RRAS2 SLC24A4 KLF11 XRCC3
SSX2IP BRINP2 CAPN13 SMARCA4 RAP1B ST7L NPY2R NPW TPI1 HSPBP1 TRIM39 VAV2 TREH MANBA SPR NR1I3 NPAS2 FBF1 YBX1 MATN1 ATP8B4 PRMT8 MTF1 ERCC2 IMMT
OPA1 DAPK1 GABRG2 SIGLEC9 CD9 MPLKIP GNA12 GP9 HDLBP CCDC33 CYP4F3 CASP8AP2 FIGLA RHAG EIF4E ITM2C SETD7 FGL2 BCS1L KLRB1 SLC25A27 GRIK2 CLCA2 GABARAPL1 ZNF608
SLC20A1 RAG1 SERF1A SERF1B BANP ATP1B2 PDLIM1 SLC4A7 KCNC3 MMP16 IFNA1 UROD MAP2K7 DEFA4 MNT GPR78 NOXO1 XAGE2 RGS6 JAML TNFAIP3 TSGA10 CFP GNPNAT1 EIF2B5
